SCML4 (Scm polycomb group protein like 4)
Homo sapiens, TransmiR v3, ChIP-seq

Level 2: binding at a promoter supported by high-throughput data (1):
- hsa-mir-4485
